Organism: Homo sapiens
Source: miEAA, GO Annotations indirect mature

microRNAs (9):
- hsa-miR-2467-3p
- hsa-miR-492
- hsa-miR-21-5p
- hsa-miR-181a-5p
- hsa-miR-5088-5p
- hsa-miR-4721
- hsa-miR-6735-3p
- hsa-miR-7107-5p
- hsa-miR-1234-3p

microRNA set: gland development (GO:0048732)
